Disease: thyroid dyshormonogenesis 1
Species: Homo sapiens
Database: GenCC gene-disease validity submissions
Identifier: MONDO:0020716

Genes (1):
- SLC5A5 (solute carrier family 5 member 5): strong (autosomal recessive, Ambry Genetics); strong (autosomal recessive, Labcorp Genetics (formerly Invitae)) PMID:9388506 PMID:9486973; strong (autosomal recessive, PanelApp Australia) PMID:9171822 PMID:9745458; definitive (autosomal recessive, G2P) PMID:3451231 PMID:3998954
